# mRNA guanylyltransferase activity

Organism: Macaca mulatta
Source: Gene Ontology annotations
Aspect: molecular function
Evidence codes: IBA biological aspect of ancestor; IEA electronic annotation

Catalysis of the reaction: GTP + (5')pp-Pur-mRNA = diphosphate + G(5')ppp-Pur-mRNA; G(5')ppp-Pur-mRNA is mRNA containing a guanosine residue linked 5' through three phosphates to the 5' position of the terminal residue.

Genes annotated directly (1):
- RNGTT (RNA guanylyltransferase and 5'-phosphatase): enables, IEA; IBA

Identifier: GO:0004484
Synonyms: GTP:mRNA guanylyltransferase activity
Parent terms: is a RNA guanylyltransferase activity
